deafnessassociated
Homo sapiens, Harmonizome dataset GeneRIF Biological Term Annotations

Set type: biological term
Association: gene-biological term associations from literature-supported statements describing functions of genes
Measurement: association by literature curation

Genes (10):
GJB2 GJB6 GTPBP3 MT-ND4 MT-TG MT-TH NR4A2 PJVK TFB1M TRMU
